Congenital hypoplasia of clavicle
Homo sapiens, Enrichr library DisGeNET

Set type: genes associated with a disease
Resource: https://www.disgenet.org

Genes (22):
- BGN (biglycan)
- DCHS1 (dachsous cadherin-related 1)
- XYLT1 (xylosyltransferase 1)
- B4GALT7 (beta-1,4-galactosyltransferase 7)
- ATP7A (ATPase copper transporting alpha)
- FAT4 (FAT atypical cadherin 4)
- RUNX2 (RUNX family transcription factor 2)
- NAA10 (N-alpha-acetyltransferase 10, NatA catalytic subunit)
- PIN1 (peptidylprolyl cis/trans isomerase, NIMA-interacting 1)
- FGFR2 (fibroblast growth factor receptor 2)
- LMNA (lamin A/C)
- TBX3 (T-box transcription factor 3)
- TRIP11 (thyroid hormone receptor interactor 11)
- FIG4 (FIG4 phosphoinositide 5-phosphatase)
- BCOR (BCL6 corepressor)
- IDUA (alpha-L-iduronidase)
- SRCAP (Snf2 related CREBBP activator protein)
- ZMPSTE24 (zinc metallopeptidase STE24)
- PORCN (porcupine O-acyltransferase)
- HOXD13 (homeobox D13)
- FLNA (filamin A)
- MSX2 (msh homeobox 2)
